# metalloendopeptidase activity (GO:0004222)

Organism: Mus musculus
Source: miEAA, GO Annotations indirect mature

microRNAs (138):
mmu-miR-212-3p, mmu-miR-743b-3p, mmu-miR-129-5p, mmu-miR-1896, mmu-miR-425-5p, mmu-miR-3087-3p, mmu-miR-1906, mmu-miR-324-3p, mmu-miR-152-3p, mmu-miR-3064-5p, mmu-miR-3470b, mmu-miR-3471, mmu-miR-466q, mmu-miR-804, mmu-miR-684, mmu-miR-21a-5p, mmu-miR-411-5p, mmu-miR-376c-3p, mmu-miR-10a-5p, mmu-miR-384-3p, mmu-miR-10b-5p, mmu-miR-466i-3p, mmu-miR-466o-3p, mmu-miR-3085-3p, mmu-miR-7b-5p,
mmu-miR-149-5p, mmu-miR-9-5p, mmu-miR-1903, mmu-miR-466a-3p, mmu-miR-3110-5p, mmu-miR-199a-5p, mmu-miR-450b-3p, mmu-let-7b-5p, mmu-miR-467g, mmu-miR-467f, mmu-miR-297b-3p, mmu-miR-448-3p, mmu-miR-362-5p, mmu-miR-15a-5p, mmu-miR-511-3p, mmu-miR-132-3p, mmu-miR-3098-3p, mmu-miR-882, mmu-miR-1904, mmu-miR-148a-3p, mmu-miR-297a-5p, mmu-miR-669c-3p, mmu-miR-340-5p, mmu-miR-153-3p, mmu-miR-301b-3p,
mmu-miR-107-3p, mmu-miR-703, mmu-miR-190a-5p, mmu-miR-466e-3p, mmu-miR-181d-5p, mmu-miR-466i-5p, mmu-miR-3074-2-3p, mmu-miR-1933-3p, mmu-miR-124-3p, mmu-miR-17-5p, mmu-miR-135a-5p, mmu-miR-103-3p, mmu-miR-692, mmu-miR-181b-5p, mmu-miR-694, mmu-miR-706, mmu-miR-466f-3p, mmu-miR-1953, mmu-miR-342-3p, mmu-miR-338-5p, mmu-miR-669f-3p, mmu-miR-1199-5p, mmu-miR-181c-5p, mmu-miR-344d-3p, mmu-miR-410-3p,
mmu-miR-148b-3p, mmu-miR-466d-5p, mmu-miR-3082-5p, mmu-miR-136-5p, mmu-miR-1192, mmu-miR-344e-3p, mmu-miR-758-3p, mmu-miR-129-1-3p, mmu-miR-345-3p, mmu-miR-298-5p, mmu-miR-320-3p, mmu-miR-98-5p, mmu-miR-3060-3p, mmu-miR-5124a, mmu-miR-5123, mmu-miR-466l-5p, mmu-miR-195a-5p, mmu-miR-30e-5p, mmu-miR-669e-5p, mmu-miR-466m-3p, mmu-miR-377-3p, mmu-miR-3089-5p, mmu-miR-669j, mmu-miR-874-3p, mmu-miR-181a-5p,
mmu-miR-185-5p, mmu-miR-5101, mmu-miR-329-3p, mmu-miR-26a-5p, mmu-miR-5135, mmu-miR-669b-5p, mmu-miR-466d-3p, mmu-miR-135b-5p, mmu-miR-5125, mmu-miR-3100-5p, mmu-miR-339-3p, mmu-miR-3102-3p, mmu-miR-126a-3p, mmu-miR-3065-5p, mmu-miR-466k, mmu-miR-139-5p, mmu-miR-24-3p, mmu-miR-186-5p, mmu-miR-335-3p, mmu-miR-129-2-3p, mmu-miR-339-5p, mmu-miR-466l-3p, mmu-miR-362-3p, mmu-miR-669i, mmu-miR-3083-5p,
mmu-miR-495-3p, mmu-miR-712-5p, mmu-miR-19b-3p, mmu-miR-743a-3p, mmu-miR-1195, mmu-miR-669m-3p, mmu-miR-3473b, mmu-miR-204-5p, mmu-miR-3473a, mmu-miR-34b-5p, mmu-miR-541-5p, mmu-miR-3572-3p, mmu-miR-431-5p
